Organism: Homo sapiens
Source: miEAA, HMDD precursor

microRNAs (1):
- hsa-mir-451a

microRNA set: Mountain Sickness
